# phosphatidylserine decarboxylase activity

Organism: Rattus norvegicus
Source: Gene Ontology annotations
Aspect: molecular function
Evidence codes: EXP inferred from experiment; IBA biological aspect of ancestor; IEA electronic annotation; ISO sequence orthology; ISS sequence or structural similarity

Catalysis of the reaction: H+ + phosphatidyl-L-serine = CO2 + phosphatidylethanolamine.

Genes annotated directly (2):
- Got1 (glutamic-oxaloacetic transaminase 1): enables, IEA; ISO
- Pisd (phosphatidylserine decarboxylase): enables, EXP PMID:2618245; IEA; ISS; IBA; 1 more

Identifier: GO:0004609
Parent terms: is a carboxy-lyase activity
